GO term: negative regulation of calcium ion transport into cytosol
Species: Macaca mulatta
Database: Gene Ontology annotations
Description: Any process that decreases the rate of the directed movement of calcium ions into the cytosol of a cell. The cytosol is that part of the cytoplasm that does not contain membranous or particulate subcellular components.
Identifier: GO:0010523
Parent terms: is a regulation of calcium ion transport into cytosol; is a negative regulation of cytosolic calcium ion concentration; is a negative regulation of calcium ion transmembrane transport
Regulates: negatively regulates calcium ion transport into cytosol
Aspect: biological process
Evidence codes: IEA electronic annotation

Genes annotated directly (1):
- EPO (erythropoietin): involved in, IEA
